# non-syndromic X-linked intellectual disability 107

Organism: Homo sapiens
Source: Rat Genome Database disease ontology annotations
Evidence codes: IAGP association of genotype and phenotype

A non-syndromic X-linked intellectual disability characterized by mild to moderate intellectual disability that has material basis in heterozygous or hemizygous mutation in CXorf56 on chromosome Xq24.

Genes annotated directly (1):
- STEEP1 (STING1 ER exit protein 1): IAGP from OMIM

Identifier: DOID:0112054
Synonyms: INTELLECTUAL DISABILITY, X-LINKED 107; MRX107; XLID107; X-linked intellectual developmental disorder 107; X-linked mental retardation 107
Parent terms: is a non-syndromic X-linked intellectual disability; is a X-linked dominant disease
